Organism: Homo sapiens
Source: Human Protein Atlas

Genes (29):
- ADGRG3 (adhesion G protein-coupled receptor G3)
- AHSP (alpha hemoglobin stabilizing protein)
- ALAS2 (5'-aminolevulinate synthase 2)
- APOBEC3A (apolipoprotein B mRNA editing enzyme catalytic subunit 3A)
- AQP9 (aquaporin 9)
- ARG1 (arginase 1)
- CA1 (carbonic anhydrase 1)
- CEACAM3 (CEA cell adhesion molecule 3)
- CEACAM8 (CEA cell adhesion molecule 8)
- CLEC4D (C-type lectin domain family 4 member D)
- CXCR1 (C-X-C motif chemokine receptor 1)
- DEFA3 (defensin alpha 3)
- DEFA4 (defensin alpha 4)
- ELANE (elastase, neutrophil expressed)
- EPB42 (erythrocyte membrane protein band 4.2)
- FCAR (Fc alpha receptor)
- FCGR3B (Fc gamma receptor IIIb)
- FFAR2 (free fatty acid receptor 2)
- HBD (hemoglobin subunit delta)
- IL1R2 (interleukin 1 receptor type 2)
- MCEMP1 (mast cell expressed membrane protein 1)
- MMP8 (matrix metallopeptidase 8)
- MMP9 (matrix metallopeptidase 9)
- PADI4 (peptidyl arginine deiminase 4)
- S100A12 (S100 calcium binding protein A12)
- S100A8 (S100 calcium binding protein A8)
- S100A9 (S100 calcium binding protein A9)
- S100P (S100 calcium binding protein P)
- SLC4A1 (solute carrier family 4 member 1 (Diego blood group))

Gene class: Pituitary gland - Neutrophils (cell type enriched in tissue)
